# mitochondrial DNA depletion syndrome-21

Organism: Mus musculus
Source: Alliance of Genome Resources disease annotations
Evidence codes: IEA electronic annotation

A mitochondrial DNA depletion syndrome that is characterized by ptosis, ophthalmoparesis, and myopathic limb weakness, as well as variable hepatopathy and altered T-lymphocyte profiles and that has material basis in homozygous or compound heterozygous mutation in the GUK1 gene, which encodes guanylate kinase-1, on chromosome 1q42.

Associated genes (1):
- Guk1 (guanylate kinase 1): implicated via orthology, IEA based on GUK1 (Hsa)

Identifier: DOID:0051029
Synonyms: MTDPS21
Parent terms: is a mitochondrial DNA depletion syndrome
